# ATP export

Organism: Rattus norvegicus
Source: Gene Ontology annotations
Aspect: biological process
Evidence codes: IEA electronic annotation; IMP mutant phenotype; ISO sequence orthology; ISS sequence or structural similarity

The directed movement of ATP out of a cell or organelle.

Genes annotated directly (9):
- Ankh (ANKH inorganic pyrophosphate transport regulator): involved in, ISO
- Calhm1 (calcium homeostasis modulator 1): involved in, IEA; ISO
- Calhm2 (calcium homeostasis modulator family member 2): involved in, ISS; ISO
- Calhm3 (calcium homeostasis modulator 3): involved in, IEA; ISO
- Calhm6 (calcium homeostasis modulator family member 6): involved in, IEA; ISO
- Cd47 (Cd47 molecule): acts upstream of or within, ISO
- P2rx7 (purinergic receptor P2X 7): involved in, IMP PMID:31630543
- Slc17a9 (solute carrier family 17 member 9): acts upstream of positive effect, ISO | involved in, IEA
- Trpv4 (transient receptor potential cation channel, subfamily V, member 4): involved in, ISO

Identifier: GO:1904669
Parent terms: is a ATP transport
